Organism: Homo sapiens
Source: Harmonizome dataset HMDB Metabolites of Enzymes
Set type: metabolite
Association: protein-metabolite associations by manual literature curation
Measurement: association by literature curation

Genes (81):
PLCG2, PLCB2, PLCH1, PTDSS2, PLCZ1, PTEN, PLCB3, PIGM, ATP8B2, PLSCR2, PIGS, ATP8B4, PLCG1, PIGF, PITPNM1, PLCXD3, PLEKHA8, PLSCR3, ACAP1, PITPNM2, ATP8B1, PIP4P2, PIGB, PLCE1, PIGQ,
PLCD4, PLSCR5, PIGH, PLSCR4, PIP4P1, PIGO, ASAP1, PIK3CD, PISD, PLCXD2, PLA1A, PITPNA, CNGA4, PIK3C3, PIK3CG, CAVIN2, ATP10B, ATP8A2, ATP8A1, PIK3CB, ATP10A, PIGA, ATP11C, PITPNM3, PIGC,
PITPNB, PLCB4, ATP11B, PIGW, PIGT, PLTP, PIGL, TPTE2, ATP8B3, PIGZ, INPPL1, PIGN, PIGY, ATP11A, PIGG, PIGX, ATP10D, PREX1, INPP5D, PLSCR1, PLCD3, PLCB1, PIGU, PTDSS1, PLCD1,
PITPNC1, PLCXD1, PIGV, ATP9A, PIK3CA, PLCH2

Set: PIP3(16:0/16:0)
Link: http://www.hmdb.ca/metabolites/HMDB10147
